oedema
Homo sapiens, Harmonizome dataset GeneRIF Biological Term Annotations

Set type: biological term
Association: gene-biological term associations from literature-supported statements describing functions of genes
Measurement: association by literature curation

Genes (12):
ACE, ADRB2, AQP1, AVPR2, BSG, CACNA1A, CYP2C8, EDN1, IL6, NPPB, PGF, VEGFA
